Organism: Homo sapiens
Source: GenCC gene-disease validity submissions

Genes (1):
- IL6ST (interleukin 6 cytokine family signal transducer): strong (autosomal recessive, PanelApp Australia) PMID:12370259 PMID:16041381

Disease: Stuve-Wiedemann syndrome 2
Identifier: MONDO:0030756
